regulation of response to biotic stimulus
Homo sapiens, Harmonizome dataset GO Biological Process Annotations 2023

Any process that modulates the frequency, rate, or extent of a response to biotic stimulus. (Gene Ontology, GO_0002831)

Link: http://amigo.geneontology.org/amigo/term/GO_0002831
Set type: biological process
Association: gene-biological process associations from curated gene annotations
Measurement: association by literature curation

Genes (32):
- APLP2 (amyloid beta precursor like protein 2)
- APPL1 (adaptor protein, phosphotyrosine interacting with PH domain and leucine zipper 1)
- BIRC2 (baculoviral IAP repeat containing 2)
- BIRC3 (baculoviral IAP repeat containing 3)
- CASP8 (caspase 8)
- CD36 (CD36 molecule (CD36 blood group))
- CD55 (CD55 molecule (Cromer blood group))
- CGAS (cyclic GMP-AMP synthase)
- CX3CL1 (C-X3-C motif chemokine ligand 1)
- DAPK1 (death associated protein kinase 1)
- DHX58 (DExH-box helicase 58)
- ELMOD2 (ELMO domain containing 2)
- ERAP1 (endoplasmic reticulum aminopeptidase 1)
- FCGR2B (Fc gamma receptor IIb)
- FGR (FGR proto-oncogene, Src family tyrosine kinase)
- FOXP1 (forkhead box P1)
- GATA6 (GATA binding protein 6)
- HERC5 (HECT and RLD domain containing E3 ubiquitin protein ligase 5)
- IRF1 (interferon regulatory factor 1)
- LRP8 (LDL receptor related protein 8)
- N4BP1 (NEDD4 binding protein 1)
- NFE2L2 (NFE2 like bZIP transcription factor 2)
- PTPN22 (protein tyrosine phosphatase non-receptor type 22)
- RNF135 (ring finger protein 135)
- SAMHD1 (SAM and HD domain containing deoxynucleoside triphosphate triphosphohydrolase 1)
- TIRAP (TIR domain containing adaptor protein)
- TKFC (triokinase and FMN cyclase)
- TRAF3 (TNF receptor associated factor 3)
- TREM2 (triggering receptor expressed on myeloid cells 2)
- TRIM5 (tripartite motif containing 5)
- XIAP (X-linked inhibitor of apoptosis)
- ZMPSTE24 (zinc metallopeptidase STE24)
